# resistance to ethanol (part 2 of 2)

Organism: Schizosaccharomyces pombe
Source: PomBase single-locus phenotype annotations

An increased chemical resistance phenotype observed in the vegetative growth phase of the life cycle in which cells grow in the presence of a higher concentration of ethanol than normal.

Genes whose perturbation gives this phenotype, continued:
- rad25: rad25delta (deletion, cell growth assay) PMID:37787768
- rad50: rad50delta (deletion, cell growth assay) PMID:37787768
- rad8: rad8delta (deletion, cell growth assay) PMID:37787768
- rbm17: rbm17delta (deletion, cell growth assay) PMID:37787768
- rbm8: rbm8delta (deletion, cell growth assay) PMID:37787768
- rcd1: rcd1delta (deletion, cell growth assay) PMID:37787768
- rcf1: rcf1delta (deletion, cell growth assay) PMID:37787768
- rct1: rct1delta (deletion, cell growth assay) PMID:37787768
- rdh54: rdh54delta (deletion, cell growth assay) PMID:37787768
- rdl2: rdl2delta (deletion, cell growth assay) PMID:37787768
- rec11: rec11delta (deletion, cell growth assay) PMID:37787768
- rec12: rec12delta (deletion, cell growth assay) PMID:37787768
- rec14: rec14delta (deletion, cell growth assay) PMID:37787768
- rec15: rec15delta (deletion, cell growth assay) PMID:37787768
- rec25: rec25delta (deletion, cell growth assay) PMID:37787768
- rec6: rec6delta (deletion, cell growth assay) PMID:37787768
- rec8 (meiotic cohesin complex kleisin subunit Rec8): rec8delta (deletion, cell growth assay) PMID:37787768
- reg1: reg1delta (deletion, cell growth assay) PMID:37787768
- rei1 (ribosome biogenesis protein): rei1delta (deletion, cell growth assay) PMID:37787768
- rem1: rem1delta (deletion, cell growth assay) PMID:37787768
- rfp1: rfp1delta (deletion, cell growth assay) PMID:37787768
- rga2: rga2delta (deletion, cell growth assay) PMID:37787768
- rga3: rga3delta (deletion, cell growth assay) PMID:37787768
- rga5: rga5delta (deletion, cell growth assay) PMID:37787768
- rga9: rga9delta (deletion, cell growth assay) PMID:37787768
- rho2: rho2delta (deletion, cell growth assay) PMID:37787768
- rho3: rho3delta (deletion, cell growth assay) PMID:37787768
- rhp1602: rhp1602delta (deletion, cell growth assay) PMID:37787768
- rid1: rid1delta (deletion, cell growth assay) PMID:37787768
- rik1: rik1delta (deletion, cell growth assay) PMID:37787768
- rit1 (initiator methionine tRNA 2'-O-ribosyl phosphate transferase): rit1delta (deletion, cell growth assay) PMID:37787768
- rkr1: rkr1delta (deletion, cell growth assay) PMID:37787768
- rlc1: rlc1delta (deletion, cell growth assay) PMID:37787768
- rnf10: rnf10delta (deletion, cell growth assay) PMID:37787768
- rng9: rng9delta (deletion, cell growth assay) PMID:37787768
- rnh202: rnh202delta (deletion, cell growth assay) PMID:37787768
- rod1: rod1delta (deletion, cell growth assay) PMID:37787768
- rpl1001: rpl1001delta (deletion, cell growth assay) PMID:37787768
- rpl1002: rpl1002delta (deletion, cell growth assay) PMID:37787768
- rpl102 (60S ribosomal protein uL1): rpl102delta (deletion, cell growth assay) PMID:37787768
- rpl1701: rpl1701delta (deletion, cell growth assay) PMID:37787768
- rpl1702: rpl1702delta (deletion, cell growth assay) PMID:37787768
- rpl1801: rpl1801delta (deletion, cell growth assay) PMID:37787768
- rpl26: rpl26delta (deletion, cell growth assay) PMID:37787768
- rpl29: rpl29delta (deletion, cell growth assay) PMID:37787768
- rpl302: rpl302delta (deletion, cell growth assay) PMID:37787768
- rpl3202: rpl3202delta (deletion, cell viability assay) PMID:34984977
- rpl35A02: rpl35A02delta (deletion, cell growth assay) PMID:37787768
- rpl39: rpl39delta (deletion, cell growth assay) PMID:37787768
- rpl4102: rpl4102delta (deletion, cell growth assay) PMID:37787768
- rpl4301: rpl4301delta (deletion, cell growth assay) PMID:37787768
- rpl4302 (60S ribosomal protein eL43): rpl4302delta (deletion, cell growth assay) PMID:37787768
- rpl44: rpl44delta (deletion, cell growth assay) PMID:37787768
- rpl6: rpl6delta (deletion, cell growth assay) PMID:37787768
- rpl803: rpl803delta (deletion, cell growth assay) PMID:37787768
- rpn501: rpn501delta (deletion, cell growth assay) PMID:37787768
- rpp203 (ribosomal protein P2): rpp203delta (deletion, cell growth assay) PMID:37787768
- rps001: rps001delta (deletion, cell growth assay) PMID:37787768
- rps002: rps002delta (deletion, cell growth assay) PMID:37787768
- rps1002 (40S ribosomal protein eS10): rps1002delta (deletion, cell growth assay) PMID:37787768
- rps101: rps101delta (deletion, cell growth assay) PMID:37787768
- rps1102 (40S ribosomal protein uS17): rps1102delta (deletion, cell growth assay) PMID:37787768
- rps1202: rps1202delta (deletion, cell growth assay) PMID:37787768
- rps1502: rps1502delta (deletion, cell viability assay) PMID:34984977
- rps1701 (40S ribosomal protein eS17): rps1701delta (deletion, cell growth assay) PMID:37787768
- rps2202: rps2202delta (deletion, cell growth assay) PMID:37787768
- rps2402 (40S ribosomal protein eS24): rps2402delta (deletion, cell viability assay) PMID:34984977
- rps2502: rps2502delta (deletion, cell growth assay) PMID:37787768
- rps403: rps403delta (deletion, cell growth assay) PMID:37787768
- rps802 (40S ribosomal protein eS8): rps802delta (deletion, cell growth assay) PMID:37787768
- rps902: rps902delta (deletion, cell growth assay) PMID:37787768
- rpt6: rpt6delta (deletion, cell growth assay) PMID:37787768
- rqc1: rqc1delta (deletion, cell growth assay) PMID:37787768
- rqc2: rqc2delta (deletion, cell growth assay) PMID:37787768
- rqt3: rqt3delta (deletion, cell growth assay) PMID:37787768
- rqt4: rqt4delta (deletion, cell growth assay) PMID:37787768
- rrp16: rrp16delta (deletion, cell growth assay) PMID:37787768
- rsc58 (RSC complex subunit Rsc58): rsc58delta (deletion, cell growth assay) PMID:37787768
- rsm1: rsm1delta (deletion, cell growth assay) PMID:37787768
- rsn1: rsn1delta (deletion, cell growth assay) PMID:37787768
- rsv2: rsv2delta (deletion, cell viability assay) PMID:34984977
- rti1: rti1delta (deletion, cell growth assay) PMID:37787768
- rtr1: rtr1delta (deletion, cell growth assay) PMID:37787768
- rtt106: rtt106delta (deletion, cell growth assay) PMID:37787768
- sac32: sac32delta (deletion, cell growth assay) PMID:37787768
- sap14 (Pre-mRNA branch site p14-like protein): sap14delta (deletion, cell growth assay) PMID:37787768
- sce3: sce3delta (deletion, cell viability assay) PMID:34984977
- sck1: sck1delta (deletion, cell viability assay) PMID:34984977
- sck2: sck2delta (deletion, cell viability assay) PMID:34984977; sck2delta (deletion, cell growth assay) PMID:37787768
- scs2: scs2delta (deletion, cell growth assay) PMID:37787768
- sdh1: sdh1delta (deletion, cell growth assay) PMID:37787768
- sdh2: sdh2delta (deletion, cell viability assay) PMID:34984977
- sdj1: sdj1delta (deletion, cell growth assay) PMID:37787768
- sds21: sds21delta (deletion, cell growth assay) PMID:37787768
- sea4 (GATOR2-SEACAT complex ubiquitin-protein ligase E3 subunit Sea4): sea4delta (deletion, cell growth assay) PMID:37787768
- ser2: ser2delta (deletion, cell growth assay) PMID:37787768
- set3: set3delta (deletion, cell growth assay) PMID:37787768
- set9 (histone lysine H4-K20 methyltransferase Set9): set9delta (deletion, cell viability assay) PMID:34984977
- sgo2: sgo2delta (deletion, cell growth assay) PMID:37787768
- sgt2: sgt2delta (deletion, cell growth assay) PMID:37787768
- shd1: shd1delta (deletion, cell viability assay) PMID:34984977
- sib3 (siderophore-iron biosynthesis protein): sib3delta (deletion, cell growth assay) PMID:37787768
- sif2 (Sad1-interacting factor 2): sif2delta (deletion, cell growth assay) PMID:37787768
- siw14: siw14delta (deletion, cell growth assay) PMID:37787768
- ski2: ski2delta (deletion, cell growth assay) PMID:37787768
- ski3: ski3delta (deletion, cell growth assay) PMID:37787768
- sla1 (La-motif domain-containing protein): sla1delta (deletion, cell growth assay) PMID:37787768
- slt1: slt1delta (deletion, cell growth assay) PMID:37787768
- slx9: slx9delta (deletion, cell growth assay) PMID:37787768
- smp4: smp4delta (deletion, cell growth assay) PMID:37787768
- snf5: snf5delta (deletion, cell growth assay) PMID:37787768
- snf59: snf59delta (deletion, cell growth assay) PMID:37787768
- snr1: snr1delta (deletion, cell growth assay) PMID:37787768
- snx3: snx3delta (deletion, cell growth assay) PMID:37787768
- sol1 (SWI/SNF complex subunit Sol1): sol1delta (deletion, cell growth assay) PMID:37787768
- spd1: spd1delta (deletion, cell growth assay) PMID:37787768
- spo2: spo2delta (deletion, cell growth assay) PMID:37787768
- SPOM_SPAC1002.07C: sat1delta (deletion, cell growth assay) PMID:37787768
- SPOM_SPAC1039.06: SPAC1039.06delta (deletion, cell growth assay) PMID:37787768
- SPOM_SPAC1071.09C: djc9delta (deletion, cell viability assay) PMID:34984977
- SPOM_SPAC11D3.04C (polyketide cyclase SnoaL-like domain protein): SPAC11D3.04cdelta (deletion, cell growth assay) PMID:37787768
- SPOM_SPAC11D3.17: SPAC11D3.17delta (deletion, cell growth assay) PMID:37787768
- SPOM_SPAC11D3.18C: SPAC11D3.18cdelta (deletion, cell growth assay) PMID:37787768
- SPOM_SPAC11H11.03C: SPAC11H11.03cdelta (deletion, cell growth assay) PMID:37787768
- SPOM_SPAC15E1.02C: SPAC15E1.02cdelta (deletion, cell growth assay) PMID:37787768
- SPOM_SPAC1687.07: SPAC1687.07delta (deletion, cell growth assay) PMID:37787768
- SPOM_SPAC16C9.01C: SPAC16C9.01cdelta (deletion, cell growth assay) PMID:37787768
- SPOM_SPAC16E8.13: SPAC16E8.13delta (deletion, cell growth assay) PMID:37787768
- SPOM_SPAC1705.02: SPAC1705.02delta (deletion, cell growth assay) PMID:37787768
- SPOM_SPAC1786.04 (uncharacterized protein): SPAC1786.04delta (deletion, cell growth assay) PMID:37787768
- SPOM_SPAC17G6.03: efn3delta (deletion, cell growth assay) PMID:37787768
- SPOM_SPAC186.06 (isomerase): SPAC186.06delta (deletion, cell growth assay) PMID:37787768
- SPOM_SPAC18G6.13 (uncharacterized protein): eas1delta (deletion, cell growth assay) PMID:37787768
- SPOM_SPAC19B12.07C: SPAC19B12.07cdelta (deletion, cell growth assay) PMID:37787768
- SPOM_SPAC19G12.09 (NADH/NADPH-dependent indole-3-acetaldehyde reductase AKR3C2): SPAC19G12.09delta (deletion, cell growth assay) PMID:37787768
- SPOM_SPAC1B2.06: SPAC1B2.06delta (deletion, cell growth assay) PMID:37787768
- SPOM_SPAC1B3.01C: SPAC1B3.01cdelta (deletion, cell growth assay) PMID:37787768
- SPOM_SPAC1F7.11C: SPAC1F7.11cdelta (deletion, cell growth assay) PMID:37787768
- SPOM_SPAC20G8.02: SPAC20G8.02delta (deletion, cell growth assay) PMID:37787768
- SPOM_SPAC212.02: SPAC212.02delta (deletion, cell growth assay) PMID:37787768
- SPOM_SPAC227.17C: rea1delta (deletion, cell viability assay) PMID:34984977
- SPOM_SPAC22F8.03C: SPAC22F8.03cdelta (deletion, cell growth assay) PMID:37787768
- SPOM_SPAC22H10.02: SPAC22H10.02delta (deletion, cell growth assay) PMID:37787768
- SPOM_SPAC22H10.08 (uncharacterized protein): SPAC22H10.08delta (deletion, cell growth assay) PMID:37787768
- SPOM_SPAC23C11.06C: SPAC23C11.06cdelta (deletion, cell growth assay) PMID:37787768
- SPOM_SPAC23D3.03C: SPAC23D3.03cdelta (deletion, cell viability assay) PMID:34984977
- SPOM_SPAC23G3.05C: rax1delta (deletion, cell viability assay) PMID:34984977
- SPOM_SPAC23H3.04: SPAC23H3.04delta (deletion, cell growth assay) PMID:37787768
- SPOM_SPAC25B8.09: SPAC25B8.09delta (deletion, cell growth assay) PMID:37787768
- SPOM_SPAC25G10.01: SPAC25G10.01delta (deletion, cell growth assay) PMID:37787768
- SPOM_SPAC26H5.07C: SPAC26H5.07cdelta (deletion, cell growth assay) PMID:37787768
- SPOM_SPAC26H5.09C: SPAC26H5.09cdelta (deletion, cell growth assay) PMID:37787768
- SPOM_SPAC27E2.03C: ola1delta (deletion, cell viability assay) PMID:34984977
- SPOM_SPAC27F1.05C: SPAC27F1.05cdelta (deletion, cell growth assay) PMID:37787768
- SPOM_SPAC29A4.02C: SPAC29A4.02cdelta (deletion, cell growth assay) PMID:37787768
- SPOM_SPAC29B12.11C: SPAC29B12.11cdelta (deletion, cell growth assay) PMID:37787768
- SPOM_SPAC2F3.07C: SPAC2F3.07cdelta (deletion, cell growth assay) PMID:37787768
- SPOM_SPAC2G11.09: SPAC2G11.09delta (deletion, cell growth assay) PMID:37787768
- SPOM_SPAC2H10.01: SPAC2H10.01delta (deletion, cell growth assay) PMID:37787768
- SPOM_SPAC30D11.02C: SPAC30D11.02cdelta (deletion, cell growth assay) PMID:37787768
- SPOM_SPAC323.07C: SPAC323.07cdelta (deletion, cell growth assay) PMID:37787768
- SPOM_SPAC343.20: SPAC343.20delta (deletion, cell growth assay) PMID:37787768
- SPOM_SPAC3C7.13C: SPAC3C7.13cdelta (deletion, cell growth assay) PMID:37787768
- SPOM_SPAC3H1.06C: SPAC3H1.06cdelta (deletion, cell growth assay) PMID:37787768
- SPOM_SPAC4A8.02C: SPAC4A8.02cdelta (deletion, cell growth assay) PMID:37787768
- SPOM_SPAC4F10.16C: SPAC4F10.16cdelta (deletion, cell growth assay) PMID:37787768
- SPOM_SPAC4F10.17: SPAC4F10.17delta (deletion, cell growth assay) PMID:37787768
- SPOM_SPAC4G9.19: SPAC4G9.19delta (deletion, cell growth assay) PMID:37787768
- SPOM_SPAC56E4.07: SPAC56E4.07delta (deletion, cell growth assay) PMID:37787768
- SPOM_SPAC57A10.07: SPAC57A10.07delta (deletion, cell growth assay) PMID:37787768
- SPOM_SPAC630.04C: SPAC630.04cdelta (deletion, cell growth assay) PMID:37787768
- SPOM_SPAC664.13: SPAC664.13delta (deletion, cell growth assay) PMID:37787768
- SPOM_SPAC688.12C: SPAC688.12cdelta (deletion, cell growth assay) PMID:37787768
- SPOM_SPAC6C3.03C: SPAC6C3.03cdelta (deletion, cell growth assay) PMID:37787768
- SPOM_SPAC6F6.04C: SPAC6F6.04cdelta (deletion, cell growth assay) PMID:37787768
- SPOM_SPAC7D4.08: SPAC7D4.08delta (deletion, cell growth assay) PMID:37787768
- SPOM_SPAC869.01: SPAC869.01delta (deletion, cell growth assay) PMID:37787768
- SPOM_SPAC869.03C: SPAC869.03cdelta (deletion, cell growth assay) PMID:37787768
- SPOM_SPAC8E11.06: SPAC8E11.06delta (deletion, cell growth assay) PMID:37787768
- SPOM_SPAC922.04: SPAC922.04delta (deletion, cell growth assay) PMID:37787768
- SPOM_SPAC977.05C: SPAC977.05cdelta (deletion, cell growth assay) PMID:37787768
- SPOM_SPAP14E8.05C: SPAP14E8.05cdelta (deletion, cell growth assay) PMID:37787768
- SPOM_SPAP27G11.12: hid3delta (deletion, cell viability assay) PMID:34984977
- SPOM_SPAP27G11.16: SPAP27G11.16delta (deletion, cell growth assay) PMID:37787768
- SPOM_SPAPB1A11.02: SPAPB1A11.02delta (deletion, cell growth assay) PMID:34984977
- SPOM_SPAPB1A11.03: SPAPB1A11.03delta (deletion, cell growth assay) PMID:37787768
- SPOM_SPAPB24D3.03: agm2delta (deletion, cell growth assay) PMID:37787768
- SPOM_SPBC106.03: SPBC106.03delta (deletion, cell growth assay) PMID:37787768
- SPOM_SPBC1105.01: SPBC1105.01delta (deletion, cell growth assay) PMID:37787768
- SPOM_SPBC1198.03C: SPBC1198.03cdelta (deletion, cell growth assay) PMID:37787768
- SPOM_SPBC1271.05C: SPBC1271.05cdelta (deletion, cell growth assay) PMID:37787768
- SPOM_SPBC12C2.01C: SPBC12C2.01cdelta (deletion, cell growth assay) PMID:37787768
- SPOM_SPBC12D12.05C: SPBC12D12.05cdelta (deletion, cell growth assay) PMID:37787768
- SPOM_SPBC1347.09: SPBC1347.09delta (deletion, cell growth assay) PMID:37787768
- SPOM_SPBC1604.03C: SPBC1604.03cdelta (deletion, cell growth assay) PMID:37787768
- SPOM_SPBC1604.12: SPBC1604.12delta (deletion, cell growth assay) PMID:37787768
- SPOM_SPBC1683.02: dea3delta (deletion, cell growth assay) PMID:37787768
- SPOM_SPBC1683.04: ghf3delta (deletion, cell growth assay) PMID:37787768
- SPOM_SPBC1685.04: SPBC1685.04delta (deletion, cell growth assay) PMID:37787768
- SPOM_SPBC16A3.12C: SPBC16A3.12cdelta (deletion, cell growth assay) PMID:37787768
- SPOM_SPBC16A3.17C: SPBC16A3.17cdelta (deletion, cell growth assay) PMID:37787768
- SPOM_SPBC1711.09C (SNARE-associated protein): SPBC1711.09cdelta (deletion, cell growth assay) PMID:37787768
- SPOM_SPBC1773.03C: SPBC1773.03cdelta (deletion, cell growth assay) PMID:37787768
- SPOM_SPBC17G9.12C: SPBC17G9.12cdelta (deletion, cell growth assay) PMID:37787768
- SPOM_SPBC18E5.10: SPBC18E5.10delta (deletion, cell viability assay) PMID:34984977
- SPOM_SPBC18H10.05: SPBC18H10.05delta (deletion, cell growth assay) PMID:37787768
- SPOM_SPBC19G7.18C: mrx17delta (deletion, cell growth assay) PMID:37787768
- SPOM_SPBC1E8.02: SPBC1E8.02delta (deletion, cell growth assay) PMID:37787768
- SPOM_SPBC215.06C: SPBC215.06cdelta (deletion, cell growth assay) PMID:37787768
- SPOM_SPBC21C3.06: SPBC21C3.06delta (deletion, cell growth assay) PMID:37787768
- SPOM_SPBC24C6.09C: SPBC24C6.09cdelta (deletion, cell growth assay) PMID:37787768
- SPOM_SPBC25B2.03: SPBC25B2.03delta (deletion, cell growth assay) PMID:37787768
- SPOM_SPBC28E12.02: SPBC28E12.02delta (deletion, cell growth assay) PMID:37787768
- SPOM_SPBC28F2.05C: SPBC28F2.05cdelta (deletion, cell growth assay) PMID:37787768
- SPOM_SPBC31F10.17C: SPBC31F10.17cdelta (deletion, cell growth assay) PMID:37787768
- SPOM_SPBC337.11: SPBC337.11delta (deletion, cell growth assay) PMID:37787768
- SPOM_SPBC354.04: SPBC354.04delta (deletion, cell growth assay) PMID:37787768
- SPOM_SPBC359.01: SPBC359.01delta (deletion, cell growth assay) PMID:37787768
- SPOM_SPBC3B8.06: SPBC3B8.06delta (deletion, cell growth assay) PMID:37787768
- SPOM_SPBC3E7.11C: SPBC3E7.11cdelta (deletion, cell growth assay) PMID:37787768
- SPOM_SPBC409.08: SPBC409.08delta (deletion, cell growth assay) PMID:37787768
- SPOM_SPBC428.15: SPBC428.15delta (deletion, cell growth assay) PMID:37787768
- SPOM_SPBC530.11C: SPBC530.11cdelta (deletion, cell growth assay) PMID:37787768
- SPOM_SPBC530.15C: shp2delta (deletion, cell growth assay) PMID:37787768
- SPOM_SPBC776.06C: SPBC776.06cdelta (deletion, cell growth assay) PMID:37787768
- SPOM_SPBC800.11: SPBC800.11delta (deletion, cell growth assay) PMID:37787768
- SPOM_SPBC83.19C: SPBC83.19cdelta (deletion, cell growth assay) PMID:37787768
- SPOM_SPBC887.02: SPBC887.02delta (deletion, cell growth assay) PMID:37787768
- SPOM_SPBC887.08: SPBC887.08delta (deletion, cell growth assay) PMID:37787768
- SPOM_SPBC8D2.18C: sah1delta (deletion, cell growth assay) PMID:37787768
- SPOM_SPBC8E4.05C: SPBC8E4.05cdelta (deletion, cell growth assay) PMID:37787768
- SPOM_SPBC9B6.11C: SPBC9B6.11cdelta (deletion, cell growth assay) PMID:37787768
- SPOM_SPBCPT2R1.02: SPBCPT2R1.02delta (deletion, cell growth assay) PMID:37787768
- SPOM_SPBP19A11.02C: SPBP19A11.02cdelta (deletion, cell growth assay) PMID:37787768
- SPOM_SPBP23A10.11C: SPBP23A10.11cdelta (deletion, cell growth assay) PMID:37787768
- SPOM_SPBP4H10.16C: SPBP4H10.16cdelta (deletion, cell growth assay) PMID:37787768
- SPOM_SPBP8B7.31: SPBP8B7.31delta (deletion, cell growth assay) PMID:37787768
- SPOM_SPBPB10D8.04C: ssu1delta (deletion, cell growth assay) PMID:37787768
- SPOM_SPBPB10D8.05C: ssu2delta (deletion, cell growth assay) PMID:37787768
- SPOM_SPBPB2B2.14C: SPBPB2B2.14cdelta (deletion, cell growth assay) PMID:37787768
- SPOM_SPBPB7E8.01: SPBPB7E8.01delta (deletion, cell growth assay) PMID:37787768
- SPOM_SPBPB7E8.02 (PSP1 family protein): SPBPB7E8.02delta (deletion, cell growth assay) PMID:37787768
- SPOM_SPBPB8B6.05C: SPBPB8B6.05cdelta (deletion, cell growth assay) PMID:37787768
- SPOM_SPBPJ4664.02: SPBPJ4664.02delta (deletion, cell growth assay) PMID:37787768
- SPOM_SPBPJ4664.05: aig1delta (deletion, cell growth assay) PMID:37787768
- SPOM_SPCC1020.13C: SPCC1020.13cdelta (deletion, cell growth assay) PMID:37787768
- SPOM_SPCC1259.16: SPCC1259.16delta (deletion, cell growth assay) PMID:37787768
- SPOM_SPCC1393.12: SPCC1393.12delta (deletion, cell growth assay) PMID:37787768
- SPOM_SPCC13B11.03C: SPCC13B11.03cdelta (deletion, cell growth assay) PMID:37787768
- SPOM_SPCC1442.11C (uncharacterized protein): SPCC1442.11cdelta (deletion, cell growth assay) PMID:37787768
- SPOM_SPCC1450.12: SPCC1450.12delta (deletion, cell growth assay) PMID:37787768
- SPOM_SPCC1494.08C: SPCC1494.08cdelta (deletion, cell viability assay) PMID:34984977
- SPOM_SPCC1682.06: SPCC1682.06delta (deletion, cell growth assay) PMID:37787768
- SPOM_SPCC16A11.03C: SPCC16A11.03cdelta (deletion, cell growth assay) PMID:37787768
- SPOM_SPCC16A11.15C: SPCC16A11.15cdelta (deletion, cell growth assay) PMID:37787768
- SPOM_SPCC1739.08C: SPCC1739.08cdelta (deletion, cell growth assay) PMID:37787768
- SPOM_SPCC191.01: SPCC191.01delta (deletion, cell growth assay) PMID:37787768
- SPOM_SPCC191.10: SPCC191.10delta (deletion, cell growth assay) PMID:37787768
- SPOM_SPCC1919.07 (uncharacterized protein): SPCC1919.07delta (deletion, cell growth assay) PMID:37787768
- SPOM_SPCC23B6.02C: ecm1delta (deletion, cell growth assay) PMID:37787768
- SPOM_SPCC24B10.20: SPCC24B10.20delta (deletion, cell growth assay) PMID:37787768
- SPOM_SPCC285.05: SPCC285.05delta (deletion, cell growth assay) PMID:37787768
- SPOM_SPCC297.06C: SPCC297.06cdelta (deletion, cell growth assay) PMID:37787768
- SPOM_SPCC306.07C: SPCC306.07cdelta (deletion, cell growth assay) PMID:37787768
- SPOM_SPCC330.03C: SPCC330.03cdelta (deletion, cell growth assay) PMID:37787768
- SPOM_SPCC338.18: SPCC338.18delta (deletion, cell growth assay) PMID:37787768
- SPOM_SPCC417.12: SPCC417.12delta (deletion, cell growth assay) PMID:37787768
- SPOM_SPCC584.13: SPCC584.13delta (deletion, cell growth assay) PMID:37787768
- SPOM_SPCC594.02C: SPCC594.02cdelta (deletion, cell growth assay) PMID:37787768
- SPOM_SPCC613.01: SPCC613.01delta (deletion, cell growth assay) PMID:37787768
- SPOM_SPCC613.02: SPCC613.02delta (deletion, cell growth assay) PMID:37787768
- SPOM_SPCC63.13 (DNAJ (Hsp40) chaperone family protein): SPCC63.13delta (deletion, cell growth assay) PMID:37787768
- SPOM_SPCC663.09C: SPCC663.09cdelta (deletion, cell growth assay) PMID:37787768
- SPOM_SPCC663.18: SPCC663.18delta (deletion, cell growth assay) PMID:37787768
- SPOM_SPCC70.10: SPCC70.10delta (deletion, cell growth assay) PMID:37787768
- SPOM_SPCC737.04: SPCC737.04delta (deletion, cell growth assay) PMID:37787768
- SPOM_SPCC74.04: SPCC74.04delta (deletion, cell growth assay) PMID:37787768
- SPOM_SPCC757.11C: SPCC757.11cdelta (deletion, cell growth assay) PMID:37787768
- SPOM_SPCC777.02: SPCC777.02delta (deletion, cell growth assay) PMID:37787768
- SPOM_SPCC794.06: SPCC794.06delta (deletion, cell growth assay) PMID:37787768
- SPOM_SPNCRNA.989 (ncRNA): SPNCRNA.989delta (deletion, cell viability assay) PMID:34984977
- spt6 (transcription elongation factor Spt6): spt6delta (deletion, cell growth assay) PMID:37787768
- sre2 (membrane-tethered transcription factor): sre2delta (deletion, cell growth assay) PMID:37787768
- srk1: srk1delta (deletion, cell growth assay) PMID:37787768
- srm1: srm1delta (deletion, cell growth assay) PMID:37787768
- ssp2 (AMP-activated serine/threonine-protein kinase catalytic subunit Ssp2): ssp2delta (deletion, cell growth assay) PMID:37787768
- ssr3: ssr3delta (deletion, cell growth assay) PMID:37787768
- sst2: sst2delta (deletion, cell growth assay) PMID:37787768
- stb3: stb3delta (deletion, cell growth assay) PMID:37787768
- stc1: stc1delta (deletion, cell growth assay) PMID:37787768
- ste20: ste20delta (deletion, cell growth assay) PMID:37787768
- ste24 (zinc metalloprotease Ste24): ste24delta (deletion, cell growth assay) PMID:37787768
- sty1: sty1delta (deletion, cell growth assay) PMID:37787768
- sub1: sub1delta (deletion, cell growth assay) PMID:37787768
- sul1: sul1delta (deletion, cell growth assay) PMID:37787768
- sur2: sur2delta (deletion, cell growth assay) PMID:37787768
- sut1 (plasma membrane sucrose/maltose:proton symporter Sut1): sut1delta (deletion, cell growth assay) PMID:37787768
- swc5: swc5delta (deletion, cell growth assay) PMID:37787768
- swi2: swi2delta (deletion, cell growth assay) PMID:37787768
- sxa2: sxa2delta (deletion, cell growth assay) PMID:37787768
- syj1: syj1delta (deletion, cell growth assay) PMID:37787768
- syo2 (ARM-like repeat-containing protein): syo2delta (deletion, cell growth assay) PMID:37787768
- tac1: tac1delta (deletion, cell growth assay) PMID:37787768
- tal1: tal1delta (deletion, cell growth assay) PMID:37787768
- tam8: tam8delta (deletion, cell growth assay) PMID:37787768
- tbc13: tbc13delta (deletion, cell growth assay) PMID:37787768
- tco1: tco1delta (deletion, cell growth assay) PMID:37787768
- tea1: tea1delta (deletion, cell growth assay) PMID:37787768
- ted1: ted1delta (deletion, cell growth assay) PMID:37787768
- tef101: tef101delta (deletion, cell growth assay) PMID:37787768
- tef103: tef103delta (deletion, cell growth assay) PMID:37787768
- tfb6: tfb6delta (deletion, cell growth assay) PMID:37787768
- thi5 (DNA-binding transcription factor Thi5): thi5delta (deletion, cell growth assay) PMID:37787768
- thi9: thi9delta (deletion, cell growth assay) PMID:37787768
- tho7: tho7delta (deletion, cell growth assay) PMID:37787768
- thp1: thp1delta (deletion, cell growth assay) PMID:37787768
- tht1: tht1delta (deletion, cell growth assay) PMID:37787768
- tht2: tht2delta (deletion, cell growth assay) PMID:37787768
- tif308: tif308delta (deletion, cell viability assay) PMID:34984977
- tif310 (translation initiation factor eIF3j (p35)): tif310delta (deletion, cell viability assay) PMID:34984977
- tim13: tim13delta (deletion, cell growth assay) PMID:37787768
- tim18: sdh4delta (deletion, cell growth assay) PMID:37787768
- toc1: toc1delta (deletion, cell growth assay) PMID:37787768
- tor1: tor1delta (deletion, cell viability assay) PMID:34984977
- tps1: tps1+ (wild_type, Overexpression, cell growth assay) PMID:10223994
- tps2: tps2delta (deletion, cell growth assay) PMID:37787768
- trm10: trm10delta (deletion, cell growth assay) PMID:37787768
- trm11: trm11delta (deletion, cell growth assay) PMID:37787768
- trm112: trm112delta (deletion, cell growth assay) PMID:37787768
- trm401: trm401delta (deletion, cell growth assay) PMID:37787768
- trm402: trm402delta (deletion, cell growth assay) PMID:37787768
- trm9: trm9delta (deletion, cell growth assay) PMID:37787768
- tts1: tts1delta (deletion, cell growth assay) PMID:37787768
- tvp15 (COPI-coated vesicle-associated protein): tvp15delta (deletion, cell growth assay) PMID:37787768
- twf1: twf1delta (deletion, cell growth assay) PMID:37787768
- ubc1: ubc1delta (deletion, cell growth assay) PMID:37787768
- ubc13: ubc13delta (deletion, cell growth assay) PMID:37787768
- ubi2: ubi2delta (deletion, cell growth assay) PMID:37787768
- ubp11: ubp11delta (deletion, cell growth assay) PMID:37787768
- ubp15: ubp15delta (deletion, cell growth assay) PMID:37787768
- ubp2 (ubiquitin hydrolase Ubp2): ubp2delta (deletion, cell growth assay) PMID:37787768
- ubp5: ubp5delta (deletion, cell growth assay) PMID:37787768
- ucp12: ucp12delta (deletion, cell growth assay) PMID:37787768
- ucp6: ucp6delta (deletion, cell growth assay) PMID:37787768
- uga1: uga1delta (deletion, cell growth assay) PMID:37787768
- ulp2: ulp2delta (deletion, cell growth assay) PMID:37787768
- upf1 (ATP-dependent RNA helicase Upf1): upf1delta (deletion, cell growth assay) PMID:37787768
- urg3: urg3delta (deletion, cell growth assay) PMID:37787768
- uro1: uro1delta (deletion, cell growth assay) PMID:37787768
- utp16: utp16delta (deletion, cell growth assay) PMID:37787768
- uve1 (endonuclease Uve1): uve1delta (deletion, cell growth assay) PMID:37787768
- uvi31: uvi31delta (deletion, cell growth assay) PMID:37787768
- vgl1: vgl1delta (deletion, cell growth assay) PMID:37787768
- vhc1: vhc1delta (deletion, cell growth assay) PMID:37787768
- vps11: vps11delta (deletion, cell growth assay) PMID:37787768
- vps1301: vps1301delta (deletion, cell growth assay) PMID:37787768
- vps20: vps20delta (deletion, cell growth assay) PMID:37787768
- vps24: vps24delta (deletion, cell growth assay) PMID:37787768
- vrp1: vrp1delta (deletion, cell growth assay) PMID:37787768
- wdr21: wdr21delta (deletion, cell growth assay) PMID:37787768
- wdr7: wdr7delta (deletion, cell growth assay) PMID:34984977
- wee1: wee1delta (deletion, cell growth assay) PMID:37787768
- wis1: wis1delta (deletion, cell viability assay) PMID:34984977
- wss2: wss2delta (deletion, cell growth assay) PMID:37787768
- wtf10: wtf10delta (deletion, cell growth assay) PMID:37787768
- wtf21: wtf21delta (deletion, cell growth assay) PMID:37787768
- wwm3: wwm3delta (deletion, cell growth assay) PMID:37787768
- xap5: xap5delta (deletion, cell growth assay) PMID:37787768
- xdj1: xdj1delta (deletion, cell growth assay) PMID:37787768
- xrc4: xrc4delta (deletion, cell growth assay) PMID:37787768
- yaf9: yaf9delta (deletion, cell growth assay) PMID:37787768
- yak3: yak3delta (deletion, cell growth assay) PMID:37787768
- yea4: yea4delta (deletion, cell growth assay) PMID:37787768
- yfh7: yfh7delta (deletion, cell growth assay) PMID:37787768
- yhm2: yhm2delta (deletion, cell growth assay) PMID:37787768
- yih1: yih1delta (deletion, cell growth assay) PMID:37787768
- yip11: yip11delta (deletion, cell growth assay) PMID:37787768
- yip3: yip3delta (deletion, cell growth assay) PMID:37787768
- yps1: yps1delta (deletion, cell growth assay) PMID:37787768
- ypt7: ypt7delta (deletion, cell growth assay) PMID:37787768
- ysp2: ysp2delta (deletion, cell growth assay) PMID:37787768
- zip2: zip2delta (deletion, cell growth assay) PMID:37787768
- zym1: zym1delta (deletion, cell growth assay) PMID:37787768

Identifier: FYPO:0001453
Synonyms: resistance to ethanol during vegetative growth; resistance to ethyl alcohol; resistant to ethanol
Parent terms: is a increased resistance to chemical during vegetative growth
